Organism: Homo sapiens
Source: Probes & Drugs

Targets (17):
- CHRM1 (cholinergic receptor muscarinic 1): biochemical pActivity 5.03
- CYP2C19 (cytochrome P450 family 2 subfamily C member 19): biochemical pActivity 4.4
- CYP2D6 (cytochrome P450 family 2 subfamily D member 6 (gene/pseudogene)): biochemical pActivity 4.6
- CYP3A4 (cytochrome P450 family 3 subfamily A member 4): biochemical pActivity 4.4
- FFP: biochemical pActivity 4.25
- HIF1A (hypoxia inducible factor 1 subunit alpha): biochemical pActivity 4.6
- HSD17B10 (hydroxysteroid 17-beta dehydrogenase 10): biochemical pActivity 4.9
- KDM4E (lysine demethylase 4E): biochemical pActivity 5.0
- KMT2A (lysine methyltransferase 2A): biochemical pActivity 4.4
- LEF: biochemical pActivity 4.9
- MAPT (microtubule associated protein tau): biochemical pActivity 4.7
- MEN1 (menin 1): biochemical pActivity 4.4
- NFKB1 (nuclear factor kappa B subunit 1): biochemical pActivity 4.95
- SLC6A5 (solute carrier family 6 member 5): cellular pActivity 6.22
- THPO (thrombopoietin): biochemical pActivity 4.9
- TP53 (tumor protein p53): biochemical pActivity 4.8
- TSHR (thyroid stimulating hormone receptor): biochemical pActivity 4.9

Compound: L-Palmitoylcarnitine
